GO term: negative regulation of gene expression, epigenetic
Species: Drosophila melanogaster
Database: Gene Ontology annotations
Description: An epigenetic process that silences gene expression at specific genomic regions through chromatin remodeling either by modifying higher order chromatin fiber structure, nucleosomal histones, or the cytosine DNA methylation.
Identifier: GO:0045814
Synonyms: down regulation of gene expression, epigenetic; down-regulation of gene expression, epigenetic; downregulation of gene expression, epigenetic
Parent terms: is a negative regulation of gene expression; is a epigenetic regulation of gene expression
Child terms with annotated genes: heterochromatin formation (164)
Aspect: biological process
Evidence codes: IBA biological aspect of ancestor; IMP mutant phenotype

Genes annotated directly (6):
- Smyd5 (SET and MYND domain containing, class 5): involved in, IBA
- upSET (upSET): involved in, IMP PMID:23177352
- HDAC1 (Histone deacetylase 1): involved in, IMP PMID:28245922
- Pp2C1 (Protein phosphatase 2C): involved in, IBA
- Atf-2 (Activating transcription factor-2): involved in, IMP PMID:21703449
- Nup93-1 (Nucleoporin 93kD-1): involved in, IMP PMID:31784359

Further genes annotated to more specific terms (162):
ADD1, AGO1, AGO2, arx, ash1, aub, Bin1, brm, BubR1, Caf1-55, caly, CG10038, CG5877, CG6204, CG7137, CG8289, CG8677, chm, Chro, cid, CoRest, corto, Cp190, ctp, Dcr-2,
dikar, Dp1, e(y)2, E(z), egg, Elba1, Elba2, Elba3, esc, escl, Etl1, Fmr1, G9a, Gas41, gpp, Hat1, HDAC3, Hers, His1:CG31617, His1:CG33804, His1:CG33810, His1:CG33813, His1:CG33816, His1:CG33819, His1:CG33822,
His1:CG33825, His1:CG33828, His1:CG33831, His1:CG33837, His1:CG33840, His1:CG33843, His1:CG33846, His1:CG33849, His1:CG33852, His1:CG33864, His2A:CG31618, His2A:CG33808, His2A:CG33814, His2A:CG33817, His2A:CG33820, His2A:CG33823, His2A:CG33826, His2A:CG33829, His2A:CG33832, His2A:CG33835, His2A:CG33838, His2A:CG33841, His2A:CG33844, His2A:CG33847, His2A:CG33850,
His2A:CG33853, His2A:CG33856, His2A:CG33859, His2A:CG33862, His2A:CG33865, His2Av, Hmr, Hmt4-20, HP1b, HP1c, HP1e, HP6, htt, Ibf1, Ibf2, Iswi, Jarid2, JIL-1, jing, Kr, Lam, LamC, Lhr, lncRNA:flam, lolal,
lwr, mael, MBD-like, MEP-1, Mi-2, MRG15, Mt2, mute, NSD, nxf2, Nxt1, Oxp, Panx, Parg, Pc, Pcf11, Pcl, ph-d, ph-p, pho, phol, piwi, Psc, psq, rept,
rhi, Rm62, Sce, Scm, scny, Set2, Set8, Setx, Sfmbt, Sirt1, Sirt2, sov, spn-E, Spps, su(Hw), Su(var)2-10, Su(var)2-HP2, Su(var)205, Su(var)3-3, Su(var)3-9, Su(z)12, Su(z)2, Sumo, SuUR, Tdrd3,
tefu, Top2, Top3beta, tou, Trl, Ulp1, wash, wde, wge, XNP, yuri, z
